Set: Abnormal Locomotor Activation MP:0003313
Species: Mus musculus
Database: Enrichr library MGI Mammalian Phenotype Level 4 2024
Set type: genes associated with a phenotype
Resource: http://www.informatics.jax.org/

Genes (92):
- Abcd1 (ATP-binding cassette, sub-family D member 1)
- Adora2a (adenosine A2a receptor)
- Adra1d (adrenergic receptor, alpha 1d)
- Afg3l2 (AFG3-like AAA ATPase 2)
- Ahi1 (Abelson helper integration site 1)
- App (amyloid beta precursor protein)
- Atp1a1 (ATPase, Na+/K+ transporting, alpha 1 polypeptide)
- Atp2a2 (ATPase, Ca++ transporting, cardiac muscle, slow twitch 2)
- Bace1 (beta-site APP cleaving enzyme 1)
- Bdnf (brain derived neurotrophic factor)
- Bmal1 (basic helix-loop-helix ARNT like 1)
- Cacnb4 (calcium channel, voltage-dependent, beta 4 subunit)
- Camk4 (calcium/calmodulin-dependent protein kinase IV)
- Cap2 (cyclase associated actin cytoskeleton regulatory protein 2)
- Cfl2 (cofilin 2, muscle)
- Chrna4 (cholinergic receptor, nicotinic, alpha polypeptide 4)
- Cln3 (CLN3 lysosomal/endosomal transmembrane protein, battenin)
- Cp (ceruloplasmin)
- Cyp19a1 (cytochrome P450, family 19, subfamily a, polypeptide 1)
- Ddc (dopa decarboxylase)
- Dlg3 (discs large MAGUK scaffold protein 3)
- Dlx2 (distal-less homeobox 2)
- Drd2 (dopamine receptor D2)
- Drd3 (dopamine receptor D3)
- Drg2 (developmentally regulated GTP binding protein 2)
- Dst (dystonin)
- Dusp1 (dual specificity phosphatase 1)
- Eif2b5 (eukaryotic translation initiation factor 2B, subunit 5 epsilon)
- Elmod1 (ELMO/CED-12 domain containing 1)
- Eml1 (echinoderm microtubule associated protein like 1)
- En2 (engrailed 2)
- Enho (energy homeostasis associated)
- Epha4 (Eph receptor A4)
- Fa2h (fatty acid 2-hydroxylase)
- Fgf14 (fibroblast growth factor 14)
- Fmr1 (fragile X messenger ribonucleoprotein 1)
- Fosb (Fos B proto-oncogene, AP-1 transcription factor subunit)
- Gabra1 (gamma-aminobutyric acid type A receptor subunit alpha 1)
- Gan (giant axonal neuropathy)
- Gars1 (glycyl-tRNA synthetase 1)
- Gbx1 (gastrulation brain homeobox 1)
- Glb1 (galactosidase, beta 1)
- Gpr37l1 (G protein-coupled receptor 37-like 1)
- Grhl3 (grainyhead like transcription factor 3)
- Gria3 (glutamate receptor, ionotropic, AMPA3 (alpha 3))
- Grid2 (glutamate receptor, ionotropic, delta 2)
- Grm5 (glutamate receptor, metabotropic 5)
- Hax1 (HCLS1 associated X-1)
- Hcrt (hypocretin)
- Hmbs (hydroxymethylbilane synthase)
- Hnf4g (hepatocyte nuclear factor 4, gamma)
- Hprt1 (hypoxanthine phosphoribosyltransferase 1)
- Hrh3 (histamine receptor H3)
- Htr1b (5-hydroxytryptamine (serotonin) receptor 1B)
- Htt (huntingtin)
- Ino80e (INO80 complex subunit E)
- Itpr3 (inositol 1,4,5-triphosphate receptor 3)
- Kcnj11 (potassium inwardly rectifying channel, subfamily J, member 11)
- Kcnj6 (potassium inwardly-rectifying channel, subfamily J, member 6)
- Khdrbs2 (KH domain containing, RNA binding, signal transduction associated 2)
- Lcmt1 (leucine carboxyl methyltransferase 1)
- Lepr (leptin receptor)
- Limk2 (LIM domain kinase 2)
- Lrrc7 (leucine rich repeat containing 7)
- Marveld1 (MARVEL (membrane-associating) domain containing 1)
- Mc3r (melanocortin 3 receptor)
- Mc4r (melanocortin 4 receptor)
- Mecp2 (methyl CpG binding protein 2)
- Myh6 (myosin, heavy polypeptide 6, cardiac muscle, alpha)
- Ncf1 (neutrophil cytosolic factor 1)
- Nipsnap1 (nipsnap homolog 1)
- Nlgn3 (neuroligin 3)
- Nr4a2 (nuclear receptor subfamily 4, group A, member 2)
- Nrcam (neuronal cell adhesion molecule)
- Oprk1 (opioid receptor, kappa 1)
- Park7 (Parkinson disease (autosomal recessive, early onset) 7)
- Pcsk1n (proprotein convertase subtilisin/kexin type 1 inhibitor)
- Prkn (parkin RBR E3 ubiquitin protein ligase)
- Ptger1 (prostaglandin E receptor 1 (subtype EP1))
- Septin8 (septin 8)
- Shank3 (SH3 and multiple ankyrin repeat domains 3)
- Slc17a6 (solute carrier family 17 (sodium-dependent inorganic phosphate cotransporter), member 6)
- Slc27a4 (solute carrier family 27 (fatty acid transporter), member 4)
- Slc6a3 (solute carrier family 6 (neurotransmitter transporter, dopamine), member 3)
- Snca (synuclein, alpha)
- Sod1 (superoxide dismutase 1, soluble)
- Spata13 (spermatogenesis associated 13)
- Spr (sepiapterin reductase)
- Tlr2 (toll-like receptor 2)
- Tnr (tenascin R)
- Tpp1 (tripeptidyl peptidase I)
- Vdr (vitamin D (1,25-dihydroxyvitamin D3) receptor)
